cytoplasm (part 2 of 3)
Schizosaccharomyces pombe, Gene Ontology annotations

The contents of a cell excluding the plasma membrane and nucleus, but including other subcellular structures.

Identifier: GO:0005737
Parent terms: is a cellular anatomical structure; part of intracellular anatomical structure
Child terms with annotated genes: cytoplasmic ubiquitin ligase complex (7); protein phosphatase type 1 complex (4); cytoplasmic exosome (RNase complex) (10); phagophore assembly site (29); mitochondrion (736); vacuole (235); endoplasmic reticulum (563); endoplasmic reticulum-Golgi intermediate compartment (20); Golgi apparatus (368); cytosol (2242); eukaryotic translation initiation factor 2 complex (4); eukaryotic translation initiation factor 2B complex (5); eukaryotic translation initiation factor 3 complex (11); eukaryotic translation elongation factor 1 complex (4); nascent polypeptide-associated complex (2); cytoplasmic microtubule (25); cell cortex (241); alpha,alpha-trehalose-phosphate synthase complex (UDP-forming) (6); acetolactate synthase complex (2); anthranilate synthase complex (2); carbamoyl-phosphate synthase complex (2); protein farnesyltransferase complex (2); Rab-protein geranylgeranyltransferase complex (3); phenylalanine-tRNA ligase complex (2); eukaryotic translation initiation factor 4F complex (4); methionyl glutamyl tRNA synthetase complex (3); glutamate-cysteine ligase complex (2); translation release factor complex (2); membrane coat (31); SNARE complex (19); PAN complex (3); cytoplasmic vesicle (202); N-terminal protein acetyltransferase complex (9); G-protein beta/gamma-subunit complex (2); Atg12-Atg5-Atg16 complex (2); proteasome storage granule (3); pICln-Sm protein complex (5); SMN-Sm protein complex (9); Sid2-Mob1 complex (2); urease complex (1); cytoplasmic ribonucleoprotein granule (64); microbody (38); RAVE complex (3); multi-eIF complex (1); tricarboxylic acid cycle heteromeric enzyme complex (6); perinuclear region of cytoplasm (33); signal recognition particle (6); Ski complex (3); phagophore (3); cytosolic translation preinitiation complex (16); cytoplasmic region (112); cytoplasmic microtubule bundle (1); iron-sulfur cluster assembly complex (16); Atg1/ULK1 kinase complex (5); HSP90-CDC37 chaperone complex (1)
Aspect: cellular component
Further genes annotated only to more specific terms: 1794
Evidence codes: EXP inferred from experiment; HDA high-throughput direct assay; IBA biological aspect of ancestor; IC inferred by curator; IDA direct assay; IEA electronic annotation; IGI genetic interaction; IMP mutant phenotype; ISO sequence orthology; ISS sequence or structural similarity; NAS non-traceable author statement

Genes annotated directly, continued:
- prp19: is active in, HDA PMID:16823372; IBA
- SPOM_SPAC26H5.07C (seven transmembrane receptor protein): is active in, HDA PMID:16823372
- sup35: located in, NAS PMID:19417105; IEA
- tfb1: is active in, HDA PMID:16823372
- eft202: is active in, HDA PMID:16823372 | located in, IEA
- sft1: is active in, HDA PMID:16823372
- pus3: is active in, HDA PMID:16823372 | located in, IEA
- atg101: located in, EXP PMID:16823372; IEA
- uba42: is active in, HDA PMID:16823372; IBA | located in, IEA
- akr7: is active in, HDA PMID:16823372; IBA | located in, IEA
- dnt1 (nucleolar protein Dnt1): is active in, HDA PMID:16823372 | located in, IEA
- SPOM_SPBC1861.05: is active in, HDA PMID:16823372; IBA | located in, IEA
- spp2: is active in, HDA PMID:16823372
- SPOM_SPAPJ695.01C: is active in, HDA PMID:16823372
- pan2: is active in, HDA PMID:16823372 | located in, IEA
- wtf20: is active in, ISS (part of ascospore) PMID:32032353
- SPOM_SPBC14C8.15: is active in, HDA PMID:16823372
- bms1: is active in, ISS
- ppk3: is active in, HDA (existence overlaps mitotic cell cycle phase) PMID:22146723; IBA
- poz1: located in, EXP PMID:16823372; IEA
- pps1: is active in, HDA PMID:16823372; IDA (existence overlaps G1 to G0 transition) PMID:17905925 | located in, IEA
- mep33: is active in, IDA PMID:15116432 | located in, IEA
- rpl902: located in, EXP PMID:16823372; IEA
- cdc4: is active in, IDA (existence overlaps mitotic interphase) PMID:14602073 | located in, IEA
- nrd1: is active in, IDA PMID:15277777 | located in, IEA
- rpl3202: located in, EXP PMID:16823372; IEA
- tgs1 (RNA methyltransferase Tgs1): is active in, HDA PMID:16823372
- tda1: is active in, HDA PMID:16823372 | located in, IEA
- tor2: is active in, IDA (existence overlaps single-celled organism vegetative growth phase) PMID:18076573; IDA PMID:26912660; IBA | located in, EXP PMID:16823372; IEA
- rpl2702: located in, EXP PMID:16823372; IEA
- rdp1: is active in, IDA PMID:22895252 | located in, EXP PMID:15607976; IEA
- rps1002: located in, EXP PMID:16823372; IEA
- gef1: is active in, IDA PMID:12529446; IDA PMID:19646873; IDA (existence overlaps cellular response to heat) PMID:24146635; IDA PMID:29930085; 1 more | located in, IEA
- rpl702 (60S ribosomal protein L7b): is active in, HDA PMID:16823372 | located in, IEA
- SPOM_SPCC965.14C: is active in, IBA | located in, EXP PMID:16823372; IEA
- aca1: located in, EXP PMID:16823372; IEA
- csc3: is active in, HDA PMID:16823372 | located in, IEA
- rpl102: located in, EXP PMID:16823372; IEA
- tap42: is active in, HDA (existence overlaps mitotic cell cycle phase) PMID:22146723
- sog2: is active in, IDA PMID:23649273 | located in, EXP PMID:16823372; IEA
- pcs2: is active in, HDA PMID:16823372
- mug33: is active in, HDA PMID:16823372 | located in, IEA
- rps1901: located in, EXP PMID:16823372; IEA
- xrc4 (protein Xrc4): is active in, IDA PMID:24847916
- glm2: is active in, HDA (existence overlaps mitotic cell cycle phase) PMID:22146723; IBA | located in, IEA
- rpl1801 (60S ribosomal protein L18): located in, EXP PMID:16823372; IEA
- rps1101: located in, EXP PMID:16823372; IEA
- ubi3: located in, EXP PMID:16823372; IEA
- wtf21: is active in, ISS (part of ascospore) PMID:32032353
- tad3: is active in, IBA | located in, EXP PMID:16823372; IEA
- ppa2: is active in, IDA PMID:8389306
- cdc13: is active in, IDA (existence overlaps mitotic interphase) PMID:8688826; IBA
- mip1 (WD repeat-containing protein): is active in, IDA PMID:10648609; HDA PMID:16823372; IBA | located in, EXP PMID:18076573; IEA
- rpl3401: located in, EXP PMID:16823372; IEA
- dna2: is active in, IDA PMID:27729451; IBA | located in, IEA
- spt20: is active in, HDA PMID:16823372 | located in, IEA
- trz2: located in, EXP PMID:16823372; IEA
- ppk38: is active in, HDA PMID:16823372; IBA
- SPOM_SPBPB2B2.05: is active in, HDA PMID:16823372 | located in, IEA
- rps1401: located in, EXP PMID:16823372; IEA
- rsp1: is active in, HDA PMID:16823372; IBA
- wtf4: is active in, HDA PMID:16823372; IDA (part of ascospore) PMID:28631612 | located in, ISS; IEA
- mug5: is active in, HDA PMID:16823372 | located in, IEA
- rpl901: located in, EXP PMID:16823372; IEA
- rpp101: located in, EXP PMID:16823372; IEA
- gst4: is active in, HDA PMID:16823372; IBA | located in, IEA
- erv41: is active in, HDA PMID:16823372
- cbp7: is active in, HDA (existence overlaps mitotic cell cycle phase) PMID:22146723
- skp1: is active in, IBA | located in, EXP PMID:12167173; EXP PMID:16823372; IEA
- rps3: located in, EXP PMID:16823372; IEA
- bgs3: is active in, HDA PMID:16823372
- ppk13: is active in, HDA (existence overlaps mitotic cell cycle phase) PMID:22146723; IBA
- ppk32: is active in, HDA PMID:16823372; IDA PMID:27191590 | located in, IEA
- ubc4: is active in, IDA PMID:21324894; IBA
- rnf10: is active in, HDA PMID:10759889 | located in, IEA
- rpl35A02: located in, EXP PMID:16823372; IEA
- eti1: is active in, HDA PMID:16823372; HDA (existence overlaps mitotic cell cycle phase) PMID:22146723
- SPOM_SPCC576.02: is active in, HDA PMID:16823372 | located in, IEA
- hua1: is active in, HDA PMID:16823372; IBA | located in, IEA
- mam33: is active in, HDA PMID:16823372 | located in, IEA
- smb1: is active in, IBA | located in, EXP PMID:24298023; EXP PMID:26098872; IEA
- lsc1: is active in, HDA PMID:16823372 | located in, IEA
- mis16: is active in, IBA | located in, EXP PMID:15369671; IEA
- rps401: located in, EXP PMID:16823372; IEA
- wtf16 (wtf antidote-like meiotic drive suppressor Wtf16): is active in, ISS (part of ascospore) PMID:32032353
- did2: is active in, EXP PMID:37783794
- SPOM_SPAC1296.01C: located in, EXP PMID:16823372; IEA
- mrps18: is active in, HDA PMID:16823372
- eng2: located in, IDA PMID:25040903; IEA
- vps4: is active in, HDA PMID:16823372; IBA
- SPOM_SPAC926.06C: is active in, IBA | located in, EXP PMID:16823372; IEA
- cwf25: is active in, HDA PMID:16823372
- cdc25: is active in, IDA (existence overlaps mitotic metaphase) PMID:1500423; IDA PMID:15629716; IBA | located in, IEA
- tco1: is active in, HDA PMID:16823372
- dtd1: is active in, IBA | located in, IEA; ISS
- rgs1: is active in, IDA (existence overlaps cellular response to pheromone) PMID:11554925 | located in, IEA
- exg3: is active in, IDA PMID:20852022; IBA | located in, IEA
- otg1: is active in, HDA PMID:16823372; IBA
- SPOM_SPAC13C5.05C: located in, EXP PMID:16823372; IEA
- SPOM_SPCC622.15C: is active in, HDA PMID:16823372 | located in, IEA
- SPOM_SPBC609.01: is active in, HDA PMID:16823372 | located in, IEA
- sfh1: located in, EXP PMID:16823372; IEA
- rps601: located in, EXP PMID:16823372; IEA
- ppk30: is active in, HDA PMID:16823372; IBA | located in, IEA
- cmk2: is active in, IDA (existence overlaps single-celled organism vegetative growth phase) PMID:12589433; IBA | located in, EXP PMID:12135745; IEA
- rpl502: located in, EXP PMID:16823372; IEA
- mde7: is active in, HDA PMID:16823372
- cul4: located in, EXP PMID:16823372; IEA
- svp26: is active in, HDA PMID:10759889
- gyp1: is active in, HDA PMID:16823372 | located in, IEA
- cop1: is active in, HDA PMID:16823372 | located in, IEA
- pabp: is active in, IDA PMID:25543137 | located in, IEA
- avl9 (LAlv9 family protein): is active in, HDA PMID:16823372; IBA | located in, IEA
- ssr2: is active in, HDA PMID:16823372 | located in, IEA
- ubx4: is active in, HDA PMID:10759889; IBA | located in, IEA
- cki2: is active in, IDA PMID:8163505; IBA | located in, IEA
- fap1 (L-pipecolate oxidase): located in, EXP PMID:16823372; IEA
- met7: is active in, HDA PMID:10759889; HDA PMID:16823372; IBA | located in, IEA
- lmb1: is active in, HDA PMID:16823372
- SPOM_SPAC922.05C: is active in, HDA PMID:16823372 | located in, IEA
- pub2: is active in, IDA PMID:11956316; HDA PMID:16823372; IBA | located in, IEA
- pex14: is active in, HDA PMID:16823372
- met17 (homocysteine synthase Met17): is active in, IBA | located in, EXP PMID:16823372; IEA
- rga8: is active in, HDA PMID:16823372; IBA | located in, IEA
- lys3: is active in, HDA PMID:16823372; IBA
- amo1: is active in, IDA (existence overlaps cellular response to heat) PMID:33176152
- tif306: is active in, IDA PMID:15904532 | located in, EXP PMID:16823372; IEA
- vps1: is active in, HDA PMID:16823372; IBA
- cdc37: is active in, IDA PMID:12861001 | located in, IEA
- hbs1: located in, EXP PMID:16823372; IEA
- rpl803: located in, EXP PMID:16823372; IEA
- pmp3 (plasma membrane proteolipid Pmp3): is active in, HDA PMID:16823372
- cti6: is active in, HDA PMID:10759889 | located in, IEA
- ypa2: is active in, HDA PMID:16823372; IDA PMID:22267499; IBA | located in, IEA
- arc1: is active in, IDA PMID:8978670
- rps1001: located in, EXP PMID:16823372; IEA
- mug94: is active in, HDA PMID:16823372 | located in, IEA
- spo4: is active in, HDA PMID:16823372; IBA
- alp11: is active in, IDA PMID:10473641
- hsp16: is active in, IDA PMID:11452028 | located in, IEA
- SPOM_SPBC119.16C: is active in, HDA PMID:16823372
- thi4: is active in, HDA PMID:16823372
- gde1: is active in, HDA PMID:16823372; IBA | located in, IEA
- nhm1: located in, IDA PMID:12366830; IEA
- clr5: is active in, HDA PMID:16823372 | located in, IEA
- mns1: is active in, HDA PMID:16823372
- SPOM_SPAC25B8.08: is active in, HDA PMID:16823372 | located in, IEA
- sec31: is active in, HDA PMID:16823372
- lip2: is active in, HDA PMID:16823372
- cut14: is active in, IDA PMID:10485849 | located in, IEA
- rps5: located in, EXP PMID:16823372; IEA
- pgm1: located in, EXP PMID:16823372; IEA
- hal3: located in, EXP PMID:16823372; IEA
- rqc2: is active in, IDA PMID:24928430 | located in, EXP PMID:16823372; IEA
- rav1: is active in, IDA PMID:18441123 | located in, IEA
- cao1: is active in, IDA PMID:18723604 | located in, IEA
- mex67 (nucleoporin Mex67): located in, EXP PMID:14963046; EXP PMID:16823372; IEA
- ste20: is active in, HDA PMID:16823372
- rpl3703: located in, EXP PMID:16823372; IEA
- meu23: is active in, HDA PMID:16823372
- rpl2801: located in, EXP PMID:16823372; IEA
- cbs2: is active in, IDA PMID:22375066; IBA | located in, IEA
- fol1: is active in, HDA PMID:16823372 | located in, IEA
- sar1: is active in, HDA PMID:16823372
- SPOM_SPCC622.03C: is active in, HDA PMID:16823372 | located in, IEA
- nup131: is active in, IDA (existence overlaps cellular response to heat) PMID:33176152
- rpl1802: located in, EXP PMID:16823372; IEA
- sds23: located in, EXP PMID:16823372; EXP PMID:9242669; IEA
- cab5: is active in, HDA PMID:16823372 | located in, IEA
- rpl2501: located in, EXP PMID:16823372; IEA
- nst1: is active in, HDA PMID:16823372 | located in, IEA
- rpp103: located in, EXP PMID:16823372; IEA
- cnb1 (calcineurin regulatory subunit B): is active in, IDA (existence overlaps mitotic interphase) PMID:23956092
- mug174: is active in, HDA PMID:16823372 | located in, IEA
- trx1: is active in, IDA PMID:22245228
- ptl2: is active in, HDA PMID:16823372
- mei2: is active in, IDA (existence overlaps meiotic prophase I) PMID:10648609; HDA PMID:16823372; IDA (existence overlaps single-celled organism vegetative growth phase) PMID:9062192
- oca2: located in, EXP PMID:16823372; IEA
- pvg1: is active in, HDA PMID:16823372
- pfl5: is active in, HDA PMID:16823372
- cam2: is active in, IDA (existence overlaps meiosis I cell cycle phase) PMID:17202724; IBA | located in, EXP PMID:16823372; IEA
- etd1: is active in, EXP (existence overlaps mitotic telophase) PMID:19736319
- nvj2: is active in, HDA PMID:16823372; HDA (existence overlaps mitotic cell cycle phase) PMID:22146723
- cld1: is active in, HDA PMID:16823372
- dri1: is active in, EXP (existence overlaps mitotic interphase) PMID:33946513; EXP (existence overlaps mitotic M phase) PMID:33946513 | located in, IEA
- ups2 (phosphatidic acid transfer protein Ups2): is active in, HDA PMID:16823372 | located in, IEA
- myo2: is active in, IDA (existence overlaps mitotic interphase) PMID:14602073; IBA
- vma2: is active in, HDA PMID:16823372
- atg14: is active in, HDA (existence overlaps mitotic cell cycle phase) PMID:22146723 | located in, IEA
- sti1 (chaperone activator Sti1): is active in, HDA PMID:16823372 | located in, IEA
- sec20: is active in, HDA PMID:16823372
- fin1: is active in, IDA (existence overlaps mitotic G2 phase) PMID:22684255
- cip2: is active in, IDA PMID:16407405; IBA | located in, IEA
- arb2 (argonaute binding protein 2): is active in, IDA PMID:17310250 | located in, IEA
- arb1 (argonaute inhibitor protein 1): is active in, IDA PMID:17310250 | located in, EXP PMID:16823372; IEA
- rps21: located in, EXP PMID:14623272; EXP PMID:16823372; IEA
- wtf15: is active in, IDA (part of ascospore) PMID:32032353
- lap2: located in, EXP PMID:16823372; IEA
- hsp3104: is active in, HDA PMID:16823372; IBA | located in, IEA
- bch1 (ChAPs family protein): is active in, HDA PMID:16823372 | located in, IEA
- SPOM_SPCP20C8.01C: is active in, HDA PMID:16823372 | located in, IEA
- SPOM_SPBC713.07C: is active in, HDA PMID:16823372
- asp1: located in, EXP PMID:10388810; EXP PMID:16823372; IEA
- crp79: is active in, IDA PMID:12181330; HDA PMID:16823372 | located in, IEA
- dsk1 (SR protein-specific kinase Dsk1): is active in, IDA PMID:39789818; IDA (existence overlaps mitotic interphase) PMID:8485317; IBA | located in, IEA
- lys9: is active in, IBA | located in, EXP PMID:16823372; IEA
- cdc15: is active in, HDA PMID:10759889; IDA (existence overlaps mitotic interphase) PMID:7634333; IBA
- SPOM_SPAC824.09C: is active in, HDA PMID:16823372; IBA | located in, IEA
- etr1: is active in, HDA PMID:16823372
- pre6: is active in, IDA (existence overlaps cell quiescence) PMID:20133687 | located in, IEA
- klp8: is active in, HDA PMID:16823372; IBA
- php4: is active in, IDA (existence overlaps cellular response to iron ion starvation) PMID:19502236 | located in, IEA
- rpl1602: located in, EXP PMID:16823372; IEA
- mak3: is active in, IDA PMID:11179424; HDA PMID:16823372; IBA | located in, IEA
- hca4: is active in, HDA PMID:16823372
- int6: is active in, IDA PMID:11071922; IDA PMID:11071923; IDA PMID:11134033; IDA PMID:15904532 | located in, IEA
- fil1: located in, EXP PMID:16823372; IEA
- SPOM_SPBC16A3.12C: is active in, HDA PMID:16823372 | located in, IEA
- reg1: is active in, HDA PMID:16823372; IBA | located in, IEA
- mam301: is active in, HDA PMID:16823372
- cmp7: is active in, HDA PMID:16823372 | located in, IEA
- rps2201: located in, EXP PMID:16823372; IEA
- SPOM_SPCC24B10.03: is active in, HDA PMID:16823372 | located in, IEA
- sal3: is active in, HDA PMID:10759889; IDA PMID:12399381; IBA | located in, EXP PMID:16823372; IEA
- tea3: is active in, HDA PMID:16823372
- caa1: located in, EXP PMID:16823372; IEA
- vps11: located in, EXP PMID:16823372; IEA
- mcp1: is active in, HDA PMID:16823372; IBA
- glt1 (glutamate synthase Glt1): located in, EXP PMID:16823372; IEA
- sec18: is active in, HDA PMID:16823372 | located in, IEA
- rpl29 (60S ribosomal protein eL29 RPL29): located in, EXP PMID:16823372; IEA
- pap1: is active in, IDA (existence overlaps single-celled organism vegetative growth phase) PMID:10329722; IDA PMID:11071922; IDA (existence overlaps single-celled organism vegetative growth phase) PMID:12100563; IDA PMID:12896976; 5 more | located in, EXP PMID:15165244; EXP PMID:15824112; EXP PMID:16823372; IEA
- rpl101: located in, EXP PMID:16823372; IEA
- gst2: is active in, IDA PMID:12063243; IBA | located in, IEA
- vrs1: is active in, IGI with SGD:S000003326 PMID:20106903 | located in, IEA
- sdj1: is active in, IDA PMID:24758716; IBA | located in, EXP PMID:16823372; IEA
- SPOM_SPBC1711.09C: is active in, HDA PMID:16823372
- rnc1: is active in, IBA | located in, EXP PMID:16823372; IEA
- mak2: is active in, IDA PMID:11179424 | located in, IEA
- puf5: is active in, HDA PMID:16823372; IBA
- wtf9: is active in, ISS (part of ascospore) PMID:32032353
- raf2: is active in, IDA PMID:16040243 | located in, EXP PMID:16823372; IEA
- rib2: located in, EXP PMID:16823372
- SPOM_SPCC663.15C (uncharacterized protein): is active in, HDA PMID:16823372; HDA (existence overlaps mitotic cell cycle phase) PMID:22146723 | located in, IEA
- imp1: is active in, IDA PMID:25963819 | located in, IEA
- SPOM_SPCC1795.12C (uncharacterized protein): is active in, HDA PMID:16823372
- mis18 (kinetochore protein Mis18): located in, EXP PMID:16823372; IEA
- tif471: is active in, IDA PMID:24818994
- tif213: is active in, HDA PMID:16823372
- txc1: is active in, IDA PMID:21091378; IBA | located in, IEA
- mcp4: is active in, HDA PMID:16823372; IDA (existence overlaps meiotic cell cycle phase) PMID:17435009 | located in, IEA
- rps402 (40S ribosomal protein eS4): located in, EXP PMID:16823372; IEA
- mcs4: is active in, HDA PMID:16823372 | located in, IEA
- rpl1603: located in, EXP PMID:16823372; IEA
- hem3 (hydroxymethylbilane synthase): is active in, HDA PMID:16823372; IBA
- mmd1: is active in, IDA PMID:14767070 | located in, IEA
- vms1: located in, EXP PMID:16823372; IEA
- tor1: is active in, HDA PMID:16823372; IDA PMID:26912660; IBA | located in, IEA
- elp3: is active in, HDA PMID:16823372; IBA | located in, IEA
- sac3: is active in, IBA | located in, EXP PMID:16823372; IEA
- rpl1701: located in, EXP PMID:16823372; IEA
- myo1: is active in, HDA PMID:16823372; IBA
- rnf170: is active in, HDA PMID:16823372 | located in, IEA
- irc3: is active in, HDA PMID:16823372
- adg1 (protein adg1): is active in, HDA PMID:16823372
- rps7: located in, EXP PMID:16823372; IEA
- elf1: is active in, IDA PMID:12110682 | located in, IEA
- rps2602: located in, EXP PMID:16823372; IEA
- exo8: is active in, HDA PMID:16823372
- mor2: is active in, IDA PMID:16823372; IBA | located in, IEA
- mpd2: is active in, HDA PMID:16823372 | located in, IEA
- bag101: is active in, HDA PMID:16823372; IDA PMID:24497846; IBA | located in, IEA
- wtf7: is active in, IDA (part of ascospore) PMID:32032353
- mhf2 (FANCM-MHF complex subunit Mhf2): located in, EXP PMID:16823372; IEA
- SPOM_SPBC18H10.18C: is active in, HDA PMID:16823372 | located in, IEA
- mnr2: is active in, HDA PMID:16823372
- arg5 (arginine specific carbamoyl-phosphate synthase subunit Arg5): is active in, HDA PMID:16823372; IBA | located in, IEA
- meu15: is active in, HDA PMID:16823372
- tsc2: is active in, HDA PMID:16823372 | located in, IEA
- rps1701: located in, EXP PMID:16823372; IEA
- kcs1: is active in, IBA | located in, EXP PMID:16823372; IEA
- pfa5: is active in, HDA PMID:16823372
- sqs1: is active in, HDA PMID:16823372 | located in, IEA
- rpl3201: located in, EXP PMID:16823372; IEA
- qtr1: located in, EXP PMID:16823372; IEA
- ilv6: is active in, HDA PMID:16823372 | located in, IEA
- fus1: is active in, HDA PMID:16823372 | located in, IEA
- tfs1: is active in, IDA (existence overlaps cellular response to thiabendazole) PMID:37052630; IDA (existence overlaps mitotic cell cycle phase) PMID:37052630
- hsp3105: is active in, IBA | located in, EXP PMID:16823372; IEA
- erg12: located in, EXP PMID:16823372; IEA
- SPOM_SPAC6F6.13C: is active in, HDA PMID:16823372
- oga1: is active in, IBA | located in, EXP PMID:14655046; IEA
- ubp12: is active in, HDA PMID:20838651
- atg11: is active in, HDA PMID:16823372
- tup12: is active in, HDA PMID:16823372
- spp1 (DNA primase catalytic subunit Spp1): is active in, IDA (existence overlaps G1/S transition of mitotic cell cycle) PMID:11344166; IDA (existence overlaps mitotic S phase) PMID:11344166; IDA (existence overlaps cellular response to hydroxyurea) PMID:11344166
- tnr3: is active in, HDA PMID:16823372 | located in, IEA
- hst2: is active in, IDA PMID:17446861 | located in, IEA
- siw14: is active in, IBA | located in, EXP PMID:16823372; IEA
- mug64: is active in, HDA PMID:16823372 | located in, IEA
- plo1: is active in, HDA PMID:16823372; IBA
- sid2: is active in, IDA (existence overlaps mitotic G2 phase) PMID:22684255 | located in, IEA
- syj2: is active in, HDA PMID:16823372; IBA | located in, IEA
- mpc2: is active in, HDA PMID:16823372
- ubp7: is active in, HDA PMID:20838651
- SPOM_SPBPB8B6.05C: is active in, HDA PMID:16823372
- pof6: is active in, HDA PMID:16823372 | located in, IEA
- erg8: located in, EXP PMID:16823372; IEA
- SPOM_SPBC16E9.02C: is active in, HDA PMID:16823372 | located in, IEA
- ibp1: is active in, IBA | located in, EXP PMID:16823372; IEA
- rpl2001: located in, EXP PMID:16823372; IEA
- rpl1001: located in, EXP PMID:16823372; IEA
- mug28 (RNA-binding protein Mug28, implicated in mRNA processing): is active in, HDA PMID:16823372; IDA (existence overlaps meiotic prophase I) PMID:20410137; IDA (existence overlaps meiotic metaphase I) PMID:20410137 | located in, IEA
- his7: located in, EXP PMID:16823372; IEA
- rpl301: located in, EXP PMID:16823372; IEA
- ugp1: is active in, IBA | located in, EXP PMID:10759889; IEA
- wis1: is active in, IDA PMID:9585506 | located in, IEA
- pmp20: is active in, IBA | located in, EXP PMID:16823372; IEA
- urg2: located in, EXP PMID:16823372; IEA
- grp1: is active in, HDA PMID:16823372 | located in, IEA
- rpl1002 (60S ribosomal protein L10): located in, EXP PMID:16823372; IEA
- SPOM_SPCC584.13: is active in, EXP PMID:23813957
- mug170: is active in, IDA PMID:16823372; IBA | located in, IEA
- hel2: is active in, HDA PMID:16823372 | located in, IEA
- nap2: is active in, HDA PMID:16823372
- ppk16: is active in, HDA (existence overlaps mitotic cell cycle phase) PMID:22146723 | located in, IEA
- ymr1 (myotubularin family phosphatidylinositol-3-phosphatase): is active in, HDA PMID:16823372; IBA | located in, IEA
- ubp3: is active in, HDA PMID:20838651
- abh1 (alpha-ketoglutarate-dependent dioxygenase): is active in, IDA PMID:22365419; IBA | located in, IEA
- rpp202: located in, EXP PMID:16823372; IEA
- vps16: is active in, HDA PMID:16823372 | located in, IEA
- rga4: is active in, IDA PMID:17377067
- rpp102: located in, EXP PMID:16823372; IEA
- mpf2: is active in, HDA PMID:16823372; IBA
- rps1902: located in, EXP PMID:16823372; IEA
- rbx1: is active in, IDA PMID:12167173 | located in, IEA
- cdc12: is active in, IDA (existence overlaps mitotic interphase) PMID:10469572; HDA PMID:16823372; IDA (existence overlaps mitotic interphase) PMID:24115772
- nto1: is active in, HDA PMID:16823372 | located in, IEA
- rps001: located in, EXP PMID:16823372; IEA
- rmt2: is active in, IBA | located in, EXP PMID:16823372; IEA
- swt1: located in, EXP PMID:16823372; IEA
- sre2: is active in, HDA PMID:16823372 | located in, IEA
- gpn2: is active in, HDA (existence overlaps mitotic cell cycle phase) PMID:22146723; IBA | located in, IEA
- gid9: is active in, HDA PMID:16823372; IBA | located in, IEA
- rpl35: located in, EXP PMID:16823372; IEA
- srp1: is active in, IDA PMID:17362205
- sec16: is active in, HDA PMID:16823372
- jnm1: is active in, HDA PMID:16823372; IBA | located in, IEA
- SPOM_SPBC1685.04: is active in, HDA PMID:16823372 | located in, IEA
- cut3 (condensin complex SMC subunit Smc4): is active in, IDA (existence overlaps mitotic interphase) PMID:10485849 | located in, IEA
- bcp1: is active in, IBA | located in, EXP PMID:16823372; IEA
- rpl3001: located in, EXP PMID:16823372; IEA
- tbc1: is active in, HDA (existence overlaps mitotic cell cycle phase) PMID:22146723; IBA
- set7: is active in, IDA PMID:30773398 | located in, IEA
- rga2: is active in, IDA PMID:18793338 | located in, IEA
- SPOM_SPBC713.09 (uncharacterized protein): is active in, HDA (existence overlaps mitotic cell cycle phase) PMID:22146723 | located in, IEA
- nta1: is active in, HDA PMID:16823372 | located in, IEA
- sec13: is active in, IDA PMID:24637836
- SPOM_SPBC21C3.06: is active in, HDA PMID:16823372 | located in, IEA
- SPOM_SPBC21D10.08C (uncharacterized protein): is active in, HDA (existence overlaps mitotic cell cycle phase) PMID:22146723 | located in, IEA
- eri1: is active in, IDA PMID:16797182 | located in, IEA
- sum3: is active in, EXP PMID:10725227 | located in, IEA
- sec28: is active in, HDA PMID:16823372 | located in, IEA
- mvd1: located in, EXP PMID:16823372; IEA
- ssb1: is active in, HDA PMID:16823372
- tfb2: is active in, HDA PMID:16823372
- psk1 (serine/threonine protein kinase S6K family Psk1): is active in, IBA | located in, EXP PMID:16823372; IEA
